Organism: Homo sapiens
Source: miEAA, miRPathDB GO Cellular component mature

microRNAs (4):
hsa-miR-7108-5p, hsa-miR-663b, hsa-miR-6845-3p, hsa-miR-7110-3p

microRNA set: dendrite membrane
